# DAHP

Organism: Homo sapiens
Source: Probes & Drugs

Targets (4):
- AMPC: biochemical pActivity 4.35
- BLM (BLM RecQ like helicase): biochemical pActivity 8.2
- CYP3A4 (cytochrome P450 family 3 subfamily A member 4): biochemical pActivity 5.9
- LEF: biochemical pActivity 4.9
